Organism: Homo sapiens
Source: Harmonizome dataset CTD Gene-Chemical Interactions
Set type: chemical
Association: gene-chemical associations by manual literature curation
Measurement: association by literature curation

Genes (8):
CCL2, CCL3, CCL4, CCL5, CXCL8, IL6R, MAPT, VEGFA

Set: alexidine
An amphipathic bisbiguanide with a structure consisting of two (2-ethylhexyl)guanide units linked by a hexamethylene bridge. (Chemical Entities of Biological Interest Ontology, CHEBI_53661)
Link: http://ctdbase.org/detail.go?type=chem&acc=C001570
